Organism: Mus musculus
Source: miEAA, miRWalk GO mature

microRNAs (64):
- mmu-miR-362-5p
- mmu-miR-297a-5p
- mmu-miR-124-3p
- mmu-miR-425-5p
- mmu-let-7c-5p
- mmu-let-7b-5p
- mmu-mir-132
- mmu-miR-150-5p
- mmu-miR-29b-3p
- mmu-miR-200a-3p
- mmu-miR-128-3p
- mmu-miR-34a-5p
- mmu-miR-103-3p
- mmu-miR-17-5p
- mmu-miR-137-3p
- mmu-miR-181b-5p
- mmu-miR-140-5p
- mmu-miR-2861
- mmu-miR-122-5p
- mmu-miR-29a-3p
- mmu-miR-143-3p
- mmu-miR-340-5p
- mmu-miR-24-3p
- mmu-miR-1a-3p
- mmu-miR-30e-5p
- mmu-miR-26a-5p
- mmu-miR-19b-3p
- mmu-miR-149-5p
- mmu-miR-132-3p
- mmu-miR-18a-5p
- mmu-miR-216a-5p
- mmu-miR-27b-3p
- mmu-miR-181a-5p
- mmu-miR-205-5p
- mmu-miR-133a-3p
- mmu-miR-34b-5p
- mmu-miR-190a-5p
- mmu-miR-130a-3p
- mmu-miR-223-3p
- mmu-miR-301b-3p
- mmu-miR-758-3p
- mmu-miR-9-5p
- mmu-miR-155-5p
- mmu-miR-217-5p
- mmu-miR-455-3p
- mmu-miR-206-3p
- mmu-miR-145a-5p
- mmu-miR-363-3p
- mmu-miR-7b-5p
- mmu-miR-146a-5p
- mmu-miR-136-5p
- mmu-miR-20a-5p
- mmu-miR-106b-5p
- mmu-miR-182-5p
- mmu-miR-21a-5p
- mmu-miR-15a-5p
- mmu-miR-503-5p
- mmu-miR-93-5p
- mmu-miR-541-5p
- mmu-miR-486a-5p
- mmu-miR-214-3p
- mmu-miR-138-5p
- mmu-miR-31-5p
- mmu-miR-324-3p

microRNA set: GO0007507 heart development
